# increased protein localization to trans-Golgi network

Organism: Schizosaccharomyces pombe
Source: PomBase single-locus phenotype annotations

A cell phenotype observed in the vegetative growth phase of the life cycle in which the localization of a protein to the trans-Golgi network is increased.

Genes whose perturbation gives this phenotype (1):
- cfr1 (CHS5-like protein Cfr1): cfr1delta (deletion, microscopy) PMID:34349749

Identifier: FYPO:0008347
Parent terms: is a abnormal protein localization to Golgi apparatus
